Organism: Xenopus tropicalis
Source: Gene Ontology annotations
Aspect: molecular function
Evidence codes: IBA biological aspect of ancestor; IEA electronic annotation

Genes annotated directly (1):
- hpgd: enables, IEA; IBA

GO term: 15-hydroxyprostaglandin dehydrogenase (NAD+) activity
Catalysis of the reaction: (5Z,13E)-(15S)-11-alpha,15-dihydroxy-9-oxoprost-13-enoate + NAD+ = (5Z,13E)-11-alpha-hydroxy-9,15-dioxoprost-13-enoate + NADH + H+.
Identifier: GO:0016404
Parent terms: is a oxidoreductase activity, acting on the CH-OH group of donors, NAD or NADP as acceptor
